PMC7072699 F1
Homo sapiens, Enrichr library PFOCR Pathways 2023

Study: PMC7072699
Set type: genes read from a pathway figure of a published paper
Resource: https://pfocr.wikipathways.org/

Genes (9):
NEU4, NEU1, GNE, NANS, NEU2, CMAS, SLC35A1, NANP, NEU3
